Compound: DINITRO CRESOL
Species: Homo sapiens
Database: DGIdb

Targets (4):
- AR (androgen receptor): DTC
- CXCL8 (C-X-C motif chemokine ligand 8): DTC
- NFE2L2 (NFE2 like bZIP transcription factor 2): DTC
- RORC (RAR related orphan receptor C): DTC
